Organism: Homo sapiens
Source: miEAA, miRWalk Pathways mature

microRNAs (62):
hsa-let-7b-5p hsa-let-7e-5p hsa-miR-1-3p hsa-miR-100-5p hsa-miR-1226-3p hsa-miR-1229-3p hsa-miR-1236-3p hsa-miR-124-3p hsa-miR-125b-5p hsa-miR-130b-3p hsa-miR-15a-5p hsa-miR-15b-5p hsa-miR-16-5p hsa-miR-17-5p hsa-miR-181a-5p hsa-miR-181d-5p hsa-miR-186-5p hsa-miR-18a-5p hsa-miR-1915-3p hsa-miR-192-5p hsa-miR-193b-3p hsa-miR-194-5p hsa-miR-197-3p hsa-miR-19b-3p hsa-miR-20a-5p
hsa-miR-21-5p hsa-miR-215-5p hsa-miR-22-3p hsa-miR-221-3p hsa-miR-222-3p hsa-miR-23a-3p hsa-miR-24-3p hsa-miR-26b-5p hsa-miR-27b-3p hsa-miR-30a-5p hsa-miR-32-5p hsa-miR-320a-3p hsa-miR-320b hsa-miR-324-5p hsa-miR-330-3p hsa-miR-331-3p hsa-miR-335-5p hsa-miR-34a-5p hsa-miR-361-3p hsa-miR-378a-3p hsa-miR-3909 hsa-miR-423-3p hsa-miR-455-3p hsa-miR-484 hsa-miR-497-5p
hsa-miR-615-3p hsa-miR-652-3p hsa-miR-7-5p hsa-miR-708-5p hsa-miR-760 hsa-miR-769-3p hsa-miR-877-5p hsa-miR-9-5p hsa-miR-92a-3p hsa-miR-93-3p hsa-miR-93-5p hsa-miR-98-5p

microRNA set: P00017 DNA replication
